Organism: Mus musculus
Source: miEAA, miRWalk GO mature

microRNAs (20):
- mmu-miR-34a-5p
- mmu-miR-340-5p
- mmu-miR-17-5p
- mmu-mir-10a
- mmu-miR-758-3p
- mmu-miR-195a-5p
- mmu-miR-1a-3p
- mmu-miR-140-5p
- mmu-miR-29b-3p
- mmu-miR-449a-5p
- mmu-miR-10a-5p
- mmu-miR-362-5p
- mmu-miR-199a-5p
- mmu-miR-301b-3p
- mmu-miR-7b-5p
- mmu-miR-9-5p
- mmu-miR-93-5p
- mmu-miR-206-3p
- mmu-miR-133a-3p
- mmu-miR-324-3p

microRNA set: GO0070932 histone h3 deacetylation
